DLK1 (Homo sapiens): relations recorded in MSigDB transcription factor motif sets

DLK1 has its expression controlled by NKX2-1; SREBF1; TCF3.